# phospholipid metabolic process

Organism: Aspergillus nidulans FGSC A4
Source: Gene Ontology annotations
Aspect: biological process
Evidence codes: IBA biological aspect of ancestor; IEA electronic annotation; IMP mutant phenotype

The chemical reactions and pathways involving phospholipids, any lipid containing phosphoric acid as a mono- or diester.

Genes annotated directly (4):
- ANIA_01292 (phosphatase PAP2 family protein): involved in, IBA; IEA
- ANIA_01671 (phosphatase PAP2 family protein): involved in, IBA; IEA
- ANIA_02124 (phosphatase PAP2 family protein): involved in, IBA; IEA
- pldA (protein pldA): acts upstream of or within, IMP PMID:12892887

Genes annotated directly: involved in, IEA (5):
- ANIA_00913 (CDP-diacylglycerol--inositol 3-phosphatidyltransferase)
- ANIA_01526 (ER membrane complex subunit EMC3)
- ANIA_06375 (uncharacterized protein)
- ANIA_06580 (cardiolipin synthase)
- choA

Further genes annotated to more specific terms (120):
- AN1769
- ANIA_00049 (PIG-L family deacetylase)
- ANIA_00137 (glycerophosphocholine phosphodiesterase)
- ANIA_00156 (inositol polyphosphate multikinase)
- ANIA_00315 (uncharacterized protein)
- ANIA_00367 (uncharacterized protein)
- ANIA_00392 (endonuclease/exonuclease/phosphatase family protein)
- ANIA_00636 (phosphatidylinositol N-acetylglucosaminyltransferase SPT14)
- ANIA_00716 (phosphatidate cytidylyltransferase)
- ANIA_00802 (phosphatidate phosphatase PAH1)
- ANIA_00871 (GPI-anchor transamidase)
- ANIA_00906 (karyopherin beta)
- ANIA_00910 (phosphatidylserine decarboxylase 1)
- ANIA_00925 (SacI domain protein)
- ANIA_00929 (putative choline kinase)
- ANIA_01263 (adenosylhomocysteinase)
- ANIA_01357 (choline-phosphate cytidylyltransferase)
- ANIA_01653 (uncharacterized protein)
- ANIA_01675 (lysophospholipase family protein)
- ANIA_01796 (putative manganese ion homeostasis (Fr))
- ANIA_02008 (phosphatidylglycerophosphatase)
- ANIA_02096 (putative glycerol:H+ symporter (Gup1))
- ANIA_02261 (CDP-diacylglycerol--glycerol-3-phosphate 3-phosphatidyltransferase)
- ANIA_02336 (putative phosphatidylglycerol specific phospholipase C)
- ANIA_02586 (uncharacterized protein)
- ANIA_02720 (alpha/beta fold hydrolase)
- ANIA_02766 (1-phosphatidylinositol-4-phosphate 5-kinase)
- ANIA_02940 (glycerophosphocholine acyltransferase)
- ANIA_03085 (phosphatidyl synthase)
- ANIA_03132 (putative Zn-dependent hydrolase/oxidoreductase family protein)
- ANIA_03177 (diacylglycerol kinase)
- ANIA_03276 (SDR family oxidoreductase)
- ANIA_03826 (GPI-anchor transamidase subunit GAB1)
- ANIA_03841 (putative phosphoinositide phosphatase (Sac1))
- ANIA_04046 (putative alpha/beta hydrolase)
- ANIA_04055 (acid phosphatase PHOa)
- ANIA_04071 (putative 3-oxo-5-alpha-steroid 4-dehydrogenase)
- ANIA_04235 (PGAP3/PER1 family protein)
- ANIA_04303 (ethanolamine-phosphate cytidylyltransferase)
- ANIA_04495 (uncharacterized protein)
- ANIA_04549 (putative HAD superfamily hydrolase)
- ANIA_04709 (phosphatidylinositol 3-kinase VPS34)
- ANIA_04778 (aminoalcoholphosphotransferase)
- ANIA_04947 (dolichyl-phosphate beta-D-mannosyltransferase)
- ANIA_04991 (inositol phosphorylceramide synthase aurA)
- ANIA_05011 (putative integral plasma membrane protein)
- ANIA_05211 (1-phosphatidylinositol-3-phosphate 5-kinase FAB1)
- ANIA_05379 (SDR family oxidoreductase)
- ANIA_05414 (uncharacterized protein)
- ANIA_05564 (phosphatidyl synthase)
- ANIA_05599 (putative glycerol-3-phosphate acyltransferase Sct1)
- ANIA_05600 (undecaprenyl diphosphate synthase family protein)
- ANIA_05868 (sterol homeostasis protein ARV1)
- ANIA_06128 (uncharacterized protein)
- ANIA_06139 (1-acylglycerol-3-phosphate O-acyltransferase SLC1)
- ANIA_06211 (protein plaA)
- ANIA_06367 (phosphatidylinositol phosphate kinase family protein)
- ANIA_06530 (lysophospholipid acyltransferase)
- ANIA_06534 (mannosylinositol phosphorylceramide synthase catalytic subunit surA)
- ANIA_06589 (mannose-ethanolamine phosphotransferase GPI13)
- ANIA_06880 (inositol polyphosphate kinase KCS1)
- ANIA_06890 (putative UV radiation resistance protein (UVRAG))
- ANIA_07142 (protein pacA)
- ANIA_07233 (alpha/beta fold hydrolase)
- ANIA_07314 (phosphatidylinositol-3,5-bisphosphate 5-phosphatase)
- ANIA_07385 (phosphatidylserine decarboxylase)
- ANIA_07601 (inositol phosphorylceramide synthase regulatory subunit KEI1)
- ANIA_07625 (inositol-3-phosphate synthase INO1)
- ANIA_07650 (putative Rho GTPase activator (Sac7))
- ANIA_07691 (protein plcB)
- ANIA_07745 (phosphatase family protein)
- ANIA_07792 (uncharacterized protein)
- ANIA_07989 (putative phosphatidylserine decarboxylase)
- ANIA_08053 (putative inositol polyphosphate phosphatase)
- ANIA_08070 (protein pigP)
- ANIA_08288 (SacI domain and endonuclease/exonuclease/phosphatase family protein)
- ANIA_08546 (putative phosphatidylglycerol specific phospholipase)
- ANIA_08817 (putative clock controled protein (Ccg-8))
- ANIA_08878 (ditrans,polycis-polyprenyl diphosphate synthase)
- ANIA_10156 (putative ethanolamine kinase)
- ANIA_10157 (PIG-Y family protein)
- ANIA_10190 (Atg14 domain-containing protein)
- ANIA_10340 (trans-hexaprenyltranstransferase)
- ANIA_10421 (MBL fold metallo-hydrolase)
- ANIA_10611 (mismatch repair ATPase MSH2)
- ANIA_10682 (VAC14 family protein)
- ANIA_10699 (IQ calmodulin-binding motif protein)
- ANIA_10701 (CDP-diacylglycerol-serine O-phosphatidyltransferase)
- ANIA_10791 (1-phosphatidylinositol 4-kinase LSB6)
- ANIA_10875 (SDR family oxidoreductase)
- ANIA_11000 (glycosyltransferase family 32 protein)
- ANIA_11023 (putative inositol 5-phosphatase)
- ANIA_11126 (lysophospholipid acyltransferase family protein)
- ANIA_11161 (phosphatidylserine decarboxylase family protein)
- ANIA_11234 (dolichol phosphate-mannose biosynthesis regulatory protein)
- atg15 (triglyceride lipase ATG15)
- cds1 (phosphatidate cytidylyltransferase)
- choC
- erg12 (mevalonate kinase)
- erg20 (bifunctional (2E,6E)-farnesyl diphosphate synthase/dimethylallyltranstransferase)
- erg8 (phosphomevalonate kinase)
- erg9 (bifunctional farnesyl-diphosphate farnesyltransferase/squalene synthase)
- gpi10 (putative glycosylphosphatidylinositol-alpha 1,2 mannosyltransferase)
- gpi14
- gwt1 (glucosaminyl-phosphotidylinositol O-acyltransferase)
- idi1 (isopentenyl-diphosphate delta-isomerase IDI1)
- las21 (mannose-ethanolamine phosphotransferase LAS21)
- mcd4
- mvd1 (diphosphomevalonate decarboxylase MVD1)
- pbn1
- phoC (putative cyclin dependent kinase inhibitor Pho81)
- PIG-S (GPI-anchor transamidase GPI17)
- pigc (phosphatidylinositol N-acetylglucosaminyltransferase)
- pld2 (putative phospholipase D (PLD))
- pld3 (phospholipase D)
- PSD2
- qutG
- SCS3
- smp3 (glycosylphosphatidylinositol-alpha 1,2 mannosyltransferase smp3)
- stt4 (1-phosphatidylinositol 4-kinase STT4)

Identifier: GO:0006644
Synonyms: phospholipid metabolism
Parent terms: is a lipid metabolic process; is a organophosphate metabolic process
Child terms with annotated genes: glycerophospholipid metabolic process (97); inositol phosphoceramide metabolic process (4); phospholipid biosynthetic process (96); phospholipid catabolic process (15); farnesyl diphosphate metabolic process (4); isopentenyl diphosphate metabolic process (4); dimethylallyl diphosphate metabolic process (3)
